Organism: Homo sapiens
Source: HGNC gene groups

Members (170):
GAGE12D, H2AC4, BOLA2, SPACA5B, BPY2B, H3C4, H2BC8, H4C6, CT47A1, HSFX2, H3-3A, H3C11, H4C16, CXorf49B, H2BC7, DEFB107B, XAGE1B, GAGE12E, GAGE12B, DEFA1, TP53TG3D, H3-3B, DMRTC1, ARL17B, H2AC11,
PRY2, MAGEA9, H2AC17, TP53TG3E, BPY2C, SSX4B, DEFB104B, SMN1, CXorf49, TP53TG3F, OR4F3, SERF1B, H2AC19, USP17L30, DEFB4B, DEFA1B, TP53TG3C, CT47A9, H3C13, DEFB105B, H3C1, RGPD5, IFNA1, USP17L24, VCY,
SPANXA2, SSX2, H4C4, DEFB107A, PABPC1L2B, CSAG3, DEFB106B, MAGEA2B, CT47A3, HBA2, PRH1, BOLA2B, DEFB105A, CT47A8, CDY2B, H4C5, SLX1B, NXF2, F8A1, FAM156A, TRIM49D2, H4C9, H4C11, H2AC16, PLGLB2,
H2AB3, H3C14, LGALS7B, CTAG1B, H4C8, H2AB2, CT47A10, TP53TG3, PRH2, MAGED4B, MAGED4, H3C10, CT47A11, HSFX1, SMN2, F8A2, OR4F29, PLGLB1, PABPC1L2A, H3C8, RBMY1F, GAGE12C, H3C6, RBMY1J, H3C7,
H4C2, CGB5, HSFY1, H4C15, CDY1, H2AC18, MAGEA9B, PRY, DEFB106A, TP53TG3B, CT47A2, CTAG1A, CT47A5, TRIM49D1, CKMT1A, CDY2A, USP17L29, CT47A12, SSX2B, OR2A42, H3C15, USP17L26, BPY2, H4C1, ARL17A,
CGB8, H4C14, H3C3, OR2A1, GOLGA8F, RGPD6, DEFB4A, USP17L27, DMRTC1B, H2BC10, H2AC13, H3C12, CT47A6, H2AC15, SERF1A, FAM156B, H2BC6, USP17L28, GOLGA8G, H4C12, SLX1A, MAGEA2, H4C13, SPANXA1, DEFB104A,
CDY1B, USP17L25, CT47A4, CSAG2, VCY1B, CGB3, LGALS7, CT47A7, F8A3, CKMT1B, XAGE1A, HSFY2, OR4F16, IFNA13, H3C2, SPACA5, NXF2B, H4C3, SSX4, HBA1

Gene group: Proteins encoded by multiple genes
This group lists protein coding genes that encode a protein that is identical to that encoded by another gene or genes. The list was constructed from a set of UniProt accessions that are associated with multiple genes. The list is limited to genes on the current reference assembly and excludes proteins encoded by read-through transcripts. Genes that encode the same protein share root symbols. Note the H3C root is associated with two different proteins - one encoded by a cluster of genes on 6p22.1 and the other by a cluster of three genes on 1q21.2 (H3C13-15).
Identifier: HGNC group 2293
